glycine metabolic process
Saccharomyces cerevisiae S288C, Gene Ontology annotations

The chemical reactions and pathways involving glycine, aminoethanoic acid.

Identifier: GO:0006544
Synonyms: glycine metabolism
Parent terms: is a proteinogenic amino acid metabolic process
Child terms with annotated genes: glycine biosynthetic process (4); glycine catabolic process (4)
Aspect: biological process
Evidence codes: IEA electronic annotation

Genes annotated directly (1):
- GCV2 (glycine decarboxylase subunit P): involved in, IEA

Further genes annotated to more specific terms (7):
GCV3, LPD1, SHM2, SHM1, GLY1, AGX1, GCV1
